# perinucleolar compartment

Organism: Sus scrofa
Source: Gene Ontology annotations
Aspect: cellular component
Evidence codes: IEA electronic annotation

The perinucleolar compartment (PNC) is a subnuclear structure associated with, but structurally distinct from, the nucleolus. The PNC contains large amounts of the heterogeneous nuclear ribonucleoprotein complex (hnRNP) called hnRNP 1 (PTB). Many RNA binding proteins as well as RNA polymerase III transcripts are highly enriched in this compartment. PTB and pol III transcripts are required for the integrity of the PNC.

Genes annotated directly (3):
- EPPK1 (epiplakin 1): located in, IEA
- PDCL3 (phosducin like 3): located in, IEA
- ZDHHC19 (zinc finger DHHC-type palmitoyltransferase 19): located in, IEA

Identifier: GO:0097356
Synonyms: perinucleolar region
Parent terms: is a cellular anatomical structure; part of nuclear lumen
